Gene list: TACR1
Species: Homo sapiens
Database: Enrichr library BioPlex 2017
Set type: proteins that physically interact with the named protein or belong to its complex
Resource: http://bioplex.hms.harvard.edu/

Genes (43):
MT-ND4, CAV1, ATP12A, LNPK, CERS2, ATP5PB, KIRREL1, HACD2, TMEM164, RDH14, PKP4, STX4, MT-ND1, ARL6IP5, ARVCF, GPR50, TSPAN3, NDUFB8, RGPD2, NDUFS6, ADIPOR1, NDUFC2, MT-CO1, ATP5F1B, SLC61A1,
LPCAT3, SLMAP, PRXL2A, NDUFB5, MT-ND5, SYNGR2, ATP5PD, GPHRA, LMBRD2, SLC25A46, MT-ATP8, FADS1, YIPF3, LMBR1, GOLGA5, GPRC5C, TSPAN15, PKP2
